Organism: Homo sapiens
Source: miEAA, miRPathDB KEGG mature

microRNAs (4):
- hsa-miR-124-3p
- hsa-miR-155-5p
- hsa-miR-550b-2-5p
- hsa-miR-92a-3p

microRNA set: Valine leucine and isoleucine degradation
